Organism: Homo sapiens
Source: ChEA3 tissue library, pancreas
Content: genes co-expressed with the factor in samples of this tissue

Co-expressed genes (300):
CT476828.20, GOLGA8F, USP17L2, LMAN1L, OTOG, DUX4L17, TBC1D29P, USP17L23, RP11-432M8.5, RP11-726G1.1, CT476828.21, CT476828.5, DLGAP2, DUX4L34, DNM1P34, DUX4L26, MYO5BP3, RP11-822E23.6, CH507-254M2.6, AC009299.4, DUX4, ROCK1P1, LRTM2, EPS15P1, CAPS2,
GADL1, AC105342.1, TBC1D28, RP11-775L16.1, KCNT1, SUCLG2P4, ADAMTS7P3, DNAH11, AC008132.13, COL20A1, ACSM5P1, LRRTM4, USP17L9P, SPATA31E2P, SPATA31E1, FAM90A2P, TTC34, DNM1P51, RP11-104C4.2, PPP1R26P3, RP11-69H7.2, CDH8, PATE4, SLC14A2, BCRP2,
KLF8, ZAN, SHANK1, C12orf60, GTF2IP13, KRT71, RP3-359N14.1, USP6, CHAT, SLC6A10P, KNCN, ADH4, UROC1, ANTXRL, ABCB10P1, BX004987.1, DUX4L19, CLEC18A, SLCO1A2, CYB5R5, TBC1D3P5, SPPL2C, RP11-12A20.6, AZGP1P1, CECR7,
DUX4L16, RP11-10O17.1, FGF13, RP11-395L14.13, DUX4L45, MED9, FAM90A24, ERVW-1, ABCD1P2, ZNF200, ABCG4, RP11-546B8.6, FEM1AP3, RP13-580B18.2, USP17L7, CICP11, AC008072.1, ACTL7B, RIMBP3, NTRK3, RP11-402K9.1, SLC7A15P, TTC24, KIAA2012, CCDC125,
APOL4, PLA2G2F, MOXD2P, SNRPCP18, CYB5R4, RP5-1063M23.3, DNAJB8, USP17L15, NEGR1, CHRNA4, GRAMD4P1, REXO1L1P, OR10U1P, AKR1B15, RILPL2, WDR89, CICP13, TPCN2, OR11A1, CFAP92, KLRD1, FRMPD2, CLEC18C, SPATA31D4, C4BPB,
MYORG, DMRTC2, NOBOX, ZNF646P1, AL023806.1, RP11-554D14.1, TPH2, ANKRD20A19P, OR5D15P, FAM90A12, HLA-L, FP325317.1, CHP2, RGR, RP11-24M17.5, ALG11, LILRB5, RP11-548K12.5, SLC22A25, SLC22A20P, PATE2, SHC4, CICP24, CETN1, FYB2,
KYNU, CICP20, KLK3, CCDC144NL, ANKLE1, LPA, RP11-536C10.21, WTIP, SFTPB, KRT3, PCARE, SLC22A12, STK33, TTC7B, CMSS1, KCNB1, CYP4A11, PRDM13, GOLGA8R, RP5-1000K24.2, SLC29A4P2, C1QTNF9, AMDHD1, POM121L3P, RP11-358N4.3,
LINC02898, MRPS5, TBC1D3P2, DUX4L46, SPATA31A3, GOLGA8DP, BCRP3, REXO1L6P, GALR1, FAM90A10, POU2AF1, MTCO1P1, KRT17P4, ZNF670-ZNF695, OR9G1, LELP1, SLC2A5, TCP10L3, AQP7, RP11-74M13.4, KIR3DX1, HTRA4, AC005034.2, GRIN2B, CDH16,
DMRTB1, ZNF562, IGFL4, PRAMEF18, OR7E94P, DNAAF4, BBS5, FAM166AP5, CNN2P7, SIRPB1, GJA8, TOGARAM2, C16orf78, OR9G3P, DYNAP, HNRNPA1P54, SRRM4, TEKTL1, OTOF, MROH4P, RP11-169L17.3, CICP8, HTR3D, SLC22A8, LECT2,
KCNV1, MYH13, MCF2L2, MS4A4E, RP11-452D2.2, INO80C, AIRE, SPATA31A7, ANHX, CYP2E1, MYO15A, OR14C36, ADAMTS7P1, PCDHA4, ACSM2A, KRT42P, KRT28, TUBB8, FAM182B, SMAD2, RP11-766F14.2, ZNF470, ACKR5, RP11-989E6.11, ZC3H11D,
FOXN4, DRC11L, OR2W5, KLHL33, CLUHP5, MED15P7, RP11-285M22.2, FAM27E3, SCN4A, SIGLEC21P, HERC2P4, PRDM7, CSPG4P10, ADAM6, PRAMENP, GOLGA2P11, CCDC27, PPP1R26P5, OTOL1, MRGPRX4, UBQLN3, TEX9, KCNN2, RDH16, SPATA31D1,
CACNB4, MTRFR, PPY2P, ACOT11, OLA1P3, AC136616.1, DUX4L18, B4GALNT2, CABP1, KATNAL2, BPIFA3, GAPDHP53, GOT1L1, TLR12P, CKBP1, FOXN1, OR4A21P, CYP4A22, OR2H1, LINC00680, ADGRF5P1, SPMIP8, CTCFL, ARL10, RBM22P6

Transcription factor: ZIC4 (Zic family zinc finger 4)
